# Fructose and Mannose Degradation

Organism: Mus musculus
Source: SMPDB, Enrichment Map gene sets
Note: members projected from human orthologs

Genes (18):
Pfkfb1, Mpi, Akr1b1, Gfus, Gmds, Aldob, Khk, Fbp1, Phpt1, Tpi1, Sord, Aldoa, Gmppb, Pmm1, Hk1, Fpgt, Fcsk, Pfkl

Identifier: SMP0000064
